Organism: Drosophila melanogaster
Source: GTRD 18.06
Method: at least one ChIP-seq meta-cluster of the factor in the promoter, -1000 to +100 bp from the transcription start site

Bound genes (106):
- Ac78C (Adenylyl cyclase 78C)
- Fbxl4 (F box and leucine-rich-repeat gene 4)
- fok (fledgling of Klp38B)
- Syx4 (Syntaxin 4)
- CG5757 (uncharacterized protein)
- snoRNA:Me28S-A774a (ncRNA)
- CG8132 (uncharacterized protein)
- CG5098 (uncharacterized protein)
- CG11247 (uncharacterized protein)
- chb (chromosome bows)
- DUBAI (Deubiquitinating apoptotic inhibitor)
- snoRNA:Me28S-A774b (ncRNA)
- CG2993 (uncharacterized protein)
- MFS10 (Major Facilitator Superfamily Transporter 10)
- CG18622 (uncharacterized protein)
- Polr2H (RNA polymerase II, I and III subunit H)
- CG32982 (uncharacterized protein)
- CG17778 (uncharacterized protein)
- Ptpmeg2 (Protein tyrosine phosphatase Meg2)
- tral (trailer hitch)
- snoRNA:Or-aca5 (ncRNA)
- E23 (Early gene at 23)
- CG1607 (uncharacterized protein)
- Gs2 (Glutamine synthetase 2)
- CG10479 (uncharacterized protein)
- Tmem18 (Transmembrane protein 18)
- Gprk2 (G protein-coupled receptor kinase 2)
- CG14100 (uncharacterized protein)
- CG13016 (uncharacterized protein)
- eIF2Bbeta (eukaryotic translation initiation factor 2B subunit beta)
- asRNA:CR43964 (antisense RNA:CR43964)
- eIF6 (eukaryotic translation initiation factor 6)
- Ugalt (UDP-galactose transporter)
- lncRNA:CR31840 (long non-coding RNA:CR31840)
- CG7379 (uncharacterized protein)
- Adk2 (Adenosine kinase 2)
- Dus2 (Dihydrouridine synthase 2)
- CG12299 (uncharacterized protein)
- PNPase (Polynucleotide phosphorylase)
- FBgn0260441
- Hrd3 (HMG-coA reductase degradation 3)
- asRNA:CR45928 (antisense RNA:CR45928)
- Ent2 (Equilibrative nucleoside transporter 2)
- snoRNA:Me28S-A982a (ncRNA)
- Uhg4 (U snoRNA host gene 4)
- CG43293 (uncharacterized protein)
- sds22 (sds22)
- Chro (Chromator)
- lncRNA:CR42794 (long non-coding RNA:CR42794)
- CG4586 (uncharacterized protein)
- CR15345 (pseudo)
- Src64B (Src oncogene at 64B)
- tun (tungus)
- moody (moody)
- Hsp27 (Heat shock protein 27)
- yps (ypsilon schachtel)
- Boot (Bootlegger)
- Setd3 (SET domain containing 3)
- CG12643 (uncharacterized protein)
- snoRNA:Psi28S-2949 (ncRNA)
- tank (tank)
- dnc (dunce)
- RpL34b (Ribosomal protein L34b)
- Pex11ab (Peroxin 11a/b)
- CG9399 (uncharacterized protein)
- sgll (sugarlethal)
- D19B (D19B)
- RabGGTa (Rab geranylgeranyltransferase subunit alpha)
- MAPk-Ak2 (MAP kinase activated protein-kinase-2)
- CHMP2B (Charged multivesicular body protein 2b)
- Top1 (Topoisomerase 1)
- CG13921 (uncharacterized protein)
- l(1)G0320 (lethal (1) G0320)
- rdgC (retinal degeneration C)
- CG8249 (uncharacterized protein)
- sls (sallimus)
- mtSSB (mitochondrial single stranded DNA-binding protein)
- Trmt6 (tRNA methyltransferase 6 non-catalytic subunit)
- sti (sticky)
- CG17896 (uncharacterized protein)
- CG13018 (uncharacterized protein)
- magu (magu)
- CG12194 (uncharacterized protein)
- CG7737 (uncharacterized protein)
- ph-p (polyhomeotic proximal)
- Acsf2 (Acyl-CoA synthetase family member 2)
- lncRNA:CR44619 (long non-coding RNA:CR44619)
- Vha16-5 (Vacuolar H[+] ATPase 16kD subunit 5)
- lncRNA:CR45643 (long non-coding RNA:CR45643)
- CG14434 (uncharacterized protein)
- CG8320 (uncharacterized protein)
- CG5541 (uncharacterized protein)
- PTPMT1 (Protein tyrosine phosphatase, mitochondrial 1)
- Tcs5 (Threonyl-carbamoyl synthesis 5)
- CG13501 (uncharacterized protein)
- HmgZ (HMG protein Z)
- snoRNA:Me28S-G3255a (ncRNA)
- mars (mars)
- CG33116 (uncharacterized protein)
- InR (Insulin-like receptor)
- Brf (Brf RNA polymerase III subunit)
- RpS28b (Ribosomal protein S28b)
- CG10555 (uncharacterized protein)
- amon (amontillado)
- Ssl1 (Suppressor of stem-loop mutation)
- CG42699 (uncharacterized protein)

Factor: CG1647 (uncharacterized protein)
